ZNF263 (Homo sapiens): relations recorded in curated interaction databases

ZNF263 interacts with AGO2 (BioGRID) [PMID 32051553]; AHCYL1 (IntAct/BioGRID) [PMID 28514442, 33961781]; AHCYL2 (IntAct/BioGRID) [PMID 28514442, 33961781]; ANKHD1 (IntAct/BioGRID) [PMID 28514442, 33961781]; ANKRD17 (IntAct/BioGRID) [PMID 28514442, 33961781]; ANKRD52 (IntAct/BioGRID) [PMID 28514442, 33961781]; ARIH1 (IntAct/BioGRID) [PMID 28514442, 33961781]; ARK2N (IntAct/BioGRID) [PMID 28514442, 33961781]; ASCC3 (IntAct/BioGRID) [PMID 28514442, 33961781]; BAZ1A (BioGRID) [PMID 32051553]; BAZ1B (BioGRID) [PMID 32051553]; BRD2 (BioGRID) [PMID 32051553]; BRD3 (BioGRID) [PMID 32051553]; CBX3 (BioGRID) [PMID 32051553]; CBX5 (BioGRID) [PMID 32051553]; CCAR1 (BioGRID) [PMID 32051553]; CDC5L (BioGRID) [PMID 32051553]; CEBPZ (BioGRID) [PMID 32051553]; CENPB (IntAct/BioGRID) [PMID 28514442, 33961781]; CEP89 (BioGRID) [PMID 33961781]; CHTOP (BioGRID) [PMID 32051553]; CLK2 (IntAct/BioGRID) [PMID 25416956]; CLK3 (IntAct/BioGRID) [PMID 25416956]; COP1 (IntAct/BioGRID) [PMID 28514442, 33961781]; CUL7 (IntAct/BioGRID) [PMID 28514442, 33961781].
ZNF263 interacts with DCAF1 (IntAct/BioGRID) [PMID 28514442, 33961781]; DDB1 (BioGRID) [PMID 32051553]; DDX3X (BioGRID) [PMID 32051553]; DHX36 (BioGRID) [PMID 32051553]; DISC1 (IntAct) [PMID 31413325]; DNMT1 (BioGRID) [PMID 32051553]; DNMT3A (BioGRID) [PMID 32051553]; DVL2 (IntAct/BioGRID/HPRD) [PMID 16189514]; EFEMP2 (IntAct/BioGRID/HPRD) [PMID 16189514]; EIF1 (HPRD) [PMID 16169070]; ERH (BioGRID) [PMID 32051553]; EZH2 (BioGRID) [PMID 32051553]; FANCF (HPRD) [PMID 16169070]; FBXO11 (IntAct/BioGRID) [PMID 28514442, 33961781]; FBXW8 (IntAct/BioGRID) [PMID 28514442, 33961781]; FEN1 (BioGRID) [PMID 32051553]; FTL (IntAct/BioGRID) [PMID 28514442]; GLYR1 (BioGRID) [PMID 32051553]; GNB5 (HPRD) [PMID 16169070]; GPATCH2L (IntAct/BioGRID) [PMID 25416956, 32296183]; HDAC2 (BioGRID) [PMID 32051553]; HLTF (BioGRID) [PMID 32051553]; HMGA1 (BioGRID) [PMID 32051553]; HMGA2 (BioGRID) [PMID 32051553]; HMGN4 (HPRD) [PMID 16169070].
ZNF263 interacts with ILF2 (BioGRID) [PMID 32051553]; ILF3 (BioGRID) [PMID 32051553]; JAKMIP2 (IntAct/BioGRID) [PMID 32296183]; KIF7 (IntAct/BioGRID) [PMID 28514442, 33961781]; KLHL21 (IntAct/BioGRID) [PMID 28514442, 33961781]; LENG8 (IntAct/BioGRID) [PMID 28514442, 33961781]; LNX1 (IntAct/BioGRID) [PMID 32296183]; LTBP2 (BioGRID) [PMID 33961781]; LTBP4 (IntAct/BioGRID) [PMID 28514442, 33961781]; MAPK1 (BioGRID) [PMID 32051553]; MCM2 (BioGRID) [PMID 32051553]; MECP2 (BioGRID) [PMID 32051553]; MRE11 (BioGRID) [PMID 32051553]; MRPS18B (BioGRID) [PMID 33961781]; MRPS24 (IntAct/BioGRID) [PMID 28514442, 33961781]; MRPS35 (IntAct/BioGRID) [PMID 28514442, 33961781]; MRPS5 (IntAct/BioGRID) [PMID 28514442]; MRPS7 (BioGRID) [PMID 33961781]; MSH2 (BioGRID) [PMID 32051553]; MSH6 (BioGRID) [PMID 32051553]; MTA2 (BioGRID) [PMID 32051553]; MTCL1 (IntAct/BioGRID) [PMID 28514442, 33961781]; MTCL2 (IntAct/BioGRID) [PMID 28514442, 33961781]; MTHFR (IntAct/BioGRID) [PMID 28514442]; MTMR4 (IntAct/BioGRID) [PMID 28514442, 33961781].
ZNF263 interacts with NFIB (BioGRID) [PMID 32051553]; NFX1 (IntAct/BioGRID) [PMID 28514442, 33961781]; NKTR (IntAct/BioGRID) [PMID 28514442, 33961781]; NME7 (IntAct/BioGRID/HPRD) [PMID 16189514]; NONO (BioGRID) [PMID 32051553]; NOTCH2 (BioGRID) [PMID 33961781]; PA2G4 (BioGRID) [PMID 32051553]; PARP4 (BioGRID) [PMID 32051553]; PCBD1 (IntAct/BioGRID) [PMID 20211142]; PHF6 (BioGRID) [PMID 32051553]; PHF8 (BioGRID) [PMID 32051553]; PKM (HPRD) [PMID 16169070]; PLEKHF2 (IntAct/BioGRID/HPRD) [PMID 16189514]; PPL (IntAct/BioGRID) [PMID 32296183]; PPM1G (IntAct/BioGRID) [PMID 28514442]; PPP1R12A (IntAct/BioGRID) [PMID 28514442, 33961781]; PPP2R2D (IntAct/BioGRID) [PMID 28514442]; PSPC1 (BioGRID) [PMID 32051553]; PURA (BioGRID) [PMID 32051553]; RAD18 (IntAct/BioGRID) [PMID 28514442, 33961781]; RAD50 (BioGRID) [PMID 32051553]; RBBP4 (BioGRID) [PMID 32051553]; RBMX (BioGRID) [PMID 32051553]; RFC1 (BioGRID) [PMID 32051553]; RFC3 (BioGRID) [PMID 32051553].
ZNF263 interacts with RNF4 (BioGRID) [PMID 29180619]; ROBO2 (HPRD) [PMID 16169070]; RPS27A (IntAct/BioGRID) [PMID 28514442, 33961781]; RPS6 (HPRD) [PMID 16169070]; RRP8 (BioGRID) [PMID 32051553]; SAFB2 (BioGRID) [PMID 32051553]; SAP18 (BioGRID) [PMID 32051553]; SCAND1 (IntAct/BioGRID/HPRD) [PMID 16189514, 28514442, 32296183, 33961781]; SCRIB (IntAct/BioGRID) [PMID 28514442, 33961781]; SETDB1 (BioGRID) [PMID 32051553]; SFPQ (BioGRID) [PMID 32051553]; SIN3A (BioGRID) [PMID 32051553]; SIRT1 (IntAct/BioGRID) [PMID 28514442, 33961781]; SLTM (BioGRID) [PMID 32051553]; SPG21 (IntAct/BioGRID) [PMID 16189514]; SRRT (BioGRID) [PMID 32051553]; SRSF5 (HPRD) [PMID 16169070]; ST13 (HPRD) [PMID 16169070]; SUFU (IntAct/BioGRID/HPRD) [PMID 16189514, 31515488]; SYNCRIP (HPRD) [PMID 16189514]; TAF1 (BIND) [PMID 12808131]; TCAF1 (IntAct/BioGRID) [PMID 25416956]; THNSL1 (IntAct/BioGRID) [PMID 28514442, 33961781]; TOP1 (BioGRID) [PMID 32051553]; TOP2A (BioGRID) [PMID 32051553].
ZNF263 interacts with TOP3B (BioGRID) [PMID 35748872]; TOPORS (IntAct/BioGRID) [PMID 28514442, 33961781]; TRAF7 (IntAct/BioGRID) [PMID 28514442, 33961781]; TRIM26 (BioGRID) [PMID 32051553]; TRIM28 (BioGRID) [PMID 32051553]; TRIM37 (IntAct/BioGRID) [PMID 28514442, 33961781]; TRIM41 (IntAct/BioGRID/HPRD) [PMID 16189514, 28514442, 32296183, 33961781]; TWNK (IntAct/BioGRID) [PMID 28514442, 33961781]; UHRF1 (BioGRID) [PMID 32051553]; USP9X (IntAct/BioGRID) [PMID 28514442, 33961781]; VPS11 (IntAct/BioGRID) [PMID 28514442, 33961781]; VPS39 (IntAct/BioGRID) [PMID 28514442, 33961781]; WDR5 (BioGRID) [PMID 32051553]; XRCC5 (BioGRID) [PMID 32051553]; XRCC6 (BioGRID) [PMID 32051553]; ZKSCAN8 (IntAct/BioGRID) [PMID 28514442, 33961781]; ZMYM2 (IntAct/BioGRID) [PMID 28514442, 33961781]; ZMYM6 (IntAct/BioGRID) [PMID 28514442, 33961781]; ZNF165 (IntAct/BioGRID) [PMID 32296183]; ZNF232 (IntAct/BioGRID) [PMID 28514442, 33961781]; ZNF24 (IntAct/BioGRID) [PMID 28514442, 33961781]; ZNF397 (IntAct/BioGRID) [PMID 26186194, 28514442, 33961781]; ZNF444 (IntAct/BioGRID) [PMID 28514442, 33961781]; ZNF445 (IntAct/BioGRID) [PMID 28514442, 33961781]; ZNF446 (IntAct/BioGRID/HPRD) [PMID 16189514, 28514442, 33961781].
ZNF263 interacts with ZNF687 (IntAct/BioGRID) [PMID 28514442]; ZSCAN1 (IntAct/BioGRID) [PMID 20211142]; ZSCAN20 (IntAct/BioGRID) [PMID 26186194, 28514442, 33961781]; ZSCAN22 (IntAct/BioGRID) [PMID 32296183]; ZSCAN23 (BioGRID) [PMID 33961781].